meiotic cohesin complex
Xenopus tropicalis, Gene Ontology annotations

A cohesin complex that mediates sister chromatid cohesion during meiosis; has a subunit composition distinct from that of the mitotic cohesin complex.

Identifier: GO:0030893
Parent terms: is a cohesin complex
Aspect: cellular component
Evidence codes: IBA biological aspect of ancestor

Genes annotated directly (3):
- rec8 (REC8 meiotic recombination protein): part of, IBA
- smc1a (structural maintenance of chromosomes 1A): part of, IBA
- smc1b (structural maintenance of chromosomes 1B): part of, IBA
